# GOBP_RESPONSE_TO_FUNGICIDE

Organism: Homo sapiens
Source: MSigDB 2026.2.Hs, GO biological process

response to fungicide

Members (5):
GRIA1, KDM6B, KDM5B, SRD5A1, EHMT1

Exact source: GO:0060992
